Organism: Mus musculus
Source: Gene Ontology annotations
Aspect: molecular function
Evidence codes: IBA biological aspect of ancestor; ISO sequence orthology

Genes annotated directly (2):
- Clic6 (chloride intracellular channel 6): enables, IBA; ISO
- Ppp1r1b (protein phosphatase 1, regulatory inhibitor subunit 1B): enables, ISO

GO term: D4 dopamine receptor binding
Binding to a D4 dopamine receptor.
Identifier: GO:0031751
Parent terms: is a dopamine receptor binding
